Phenotype GeneRIF
Organism: Danio rerio
Source: FishEnrichr
Each entry lists genes linked to the term through PubMed papers that mention both.

lymphangioblast: mir126a, flt4, cxcl12a, gipc1, rasgrp4, stab2, hoxc9a
lymphangiogenesis: flt4, cxcl12a, svep1, vegfd, mir126a
lymphatic endothelial cell differentiation: dre-mir-9-1, lpar6, fli1, vegfaa, lef1
mRNA catabolic process: cbfb, dnd1, dcp2, eftud2, pnrc2, runx3, cnot7
mRNA export from nucleus: 192346, gata5, pak1, gle1, nxt2
macrophage activation: tlr8, tlr7, rag1, tlr2, tlr3, tlr1
macrophage chemotaxis: mir124-1, wasb, trim9, cxcr3.1, cxcl11.1
male meiosis I: ddx4, ptmaa, sycp1, ptmab, igf3
male meiotic nuclear division: nanos3, ttk, nanos1, ptmaa, sycp1, ptmab, mlh1
mandibular arch skeleton: hdac1, fgf3, foxi1, disp1, shox, tfap2a
mandibular neural crest: nfixa, hdac1, frzb, fzd7a, fgf3, foxi1, disp1
mature neutrophil: meis1b, ptenb, ncor1, irf8, ism1, ncor2
mechanoreceptor cell: dre-mir-183, itga8, sox3, pcdh15a, sox2, lrp5
medial fin development: myhz2, gja1b, dlx5a, dlx6a, hapln1a, spon1b
medial floor plate: mdka, nkx1-2a, nkx1-2b, cdkl1, tbx16, ndr2, tbxta
median fin: nrg2a, shha, dlx5a, dlx6a, parp3, erbb2
median fin fold: nrg2a, dlx5a, dlx6a, parp3, erbb2, tcf7
megakaryocyte development: mir223, gata1a, znf148, gfi1b, gfi1aa
meiosis I: npr2, ccnd1, mapk1, mapk3, gper1, mos
meiotic cell cycle: folr, npr2, ccnd1, hsp90aa1.2, gper1, ezh2, mos
melanocyte apoptotic process: mitfa, foxd3, fgf3, tp53, pomca, ltk, gas7a
melanocyte migration: akt1, 192346, foxd3, fgf3, pomca, bace1, bace2, vps11
melanophore stripe: igsf11, dlc, notch1a, tspan36, gja4, ltk, gja5b, notch2
melatonin biosynthetic process: npvf, mt, park7, prkn, mul2, kcnk10a, valopa
melatonin metabolic process: npvf, mt, park7, prkn, mul2, kcnk10a, valopa
mesencephalic nucleus of trigeminal nerve: etv5b, fgf1a, tph2, gpr151, kiss1
mesencephalic vein: cyp1c2, tp53, vegfaa, cyp1c1, ahr2
mesodermal cell fate specification: tbx5a, fli1, lef1, rac1a, fgf24, rest, prex1, cdx4
methionine metabolic process: prps1a, p2rx4a, tp53, gabrb2a, selenoh, cnr1, msrb3, cnr2
microglia development: sema4d, foxq1a, foxq1b, casp8, grna
microglial cell activation: mir155, il4, foxq1a, stat6, foxq1b, gba1, casp8
microtubule cytoskeleton organization: septin7b, racgap1, pard3ab, sass6, rab11a, map1b
microvillous olfactory receptor neuron: 192346, ntrk1, rag1, pvalb7, s100b
midbrain-hindbrain boundary development: gbx1, 192346, brd2a, myo1b, rnf152, gbx2
migratory neural crest: sox10, cdon, cdh2, ppardb, dmxl2, pard3ab, rgs2, lrp5
migratory neural crest cell: sox10, cdon, cdh2, ppardb, dmxl2, pard3ab, rgs2, lrp5
mitotic G2 phase: nqo1, mapk1, nfe2l2a, mapk3, stmn4, meox1, piezo1
mitotic S phase: cdh1, id2a, ube2ib, rrm2, ssrp1a, fbxo5, esco2
mitotic cell cycle, embryonic: dmbx1a, 192346, kif11, hoxb1b, esco2, map9, pmaip1, vsx2
mitotic sister chromatid cohesion: rad21a, runx1, runx3, esco2
